microRNA set: endothelial to hematopoietic transition (GO:0098508)
Species: Homo sapiens
Database: miEAA, GO Annotations indirect mature

microRNAs (19):
- hsa-miR-6749-3p
- hsa-miR-106b-5p
- hsa-miR-34a-5p
- hsa-miR-296-3p
- hsa-miR-3657
- hsa-miR-6845-3p
- hsa-miR-33a-3p
- hsa-miR-6090
- hsa-miR-339-5p
- hsa-miR-7113-3p
- hsa-miR-569
- hsa-miR-155-5p
- hsa-miR-5587-3p
- hsa-miR-4669
- hsa-miR-1247-3p
- hsa-miR-9-5p
- hsa-miR-615-3p
- hsa-miR-1-3p
- hsa-miR-424-5p
